# cellular divalent inorganic cation homeostasis (GO:0072503)

Organism: Saccharomyces cerevisiae
Source: YeastEnrichr library GO Biological Process 2018
Set type: genes annotated to a Gene Ontology biological process

Genes (26):
CCC1, CDC43, COT1, CSG2, ECM27, GDT1, ICE2, IZH1, IZH2, IZH3, IZH4, MNR2, MSC2, PGM2, PMC1, PMR1, SMF1, SOD1, SPF1, VCX1, VMA2, VNX1, YKE4, YPK9, ZRC1,
ZRT3
